Organism: Mus musculus
Source: Rat Genome Database disease ontology annotations
Evidence codes: IAGP association of genotype and phenotype; ISO sequence orthology

Genes annotated directly (1):
- Card14 (caspase recruitment domain family, member 14): IAGP from MouseDO; ISO from OMIM; ISO from ClinVar PMID:22421419

Disease: psoriasis 2
A psoriasis that has material basis in heterozygous mutation in the CARD14 gene on chromosome 17q25.
Identifier: DOID:0080475
Synonyms: Psoriasis Susceptibility 2; PSORS2
Parent terms: is a psoriasis
